# african tick-bite fever

Organism: Homo sapiens
Source: Harmonizome dataset DISEASES Text-mining Gene-Disease Association Evidence Scores
Set type: disease
Association: gene-disease associations from automated text-mining of biomedical literature
Measurement: association by text-mining

A spotted fever that has_material_basis_in Rickettsia africae, which is transmitted_by ticks (Amblyomma hebraeum and Amblyomma variegatum). The infection has_symptom fever, has_symptom eschar and has_symptom maculopapular rash. (Human Disease Ontology, DOID_0050035)

Genes (15):
- MTCP1 (mature T cell proliferation 1)
- ADRA2A (adrenoceptor alpha 2A)
- CX3CL1 (C-X3-C motif chemokine ligand 1)
- TLR4 (toll like receptor 4)
- IFNG (interferon gamma)
- CCL3 (C-C motif chemokine ligand 3)
- THBD (thrombomodulin)
- TLR2 (toll like receptor 2)
- CD40LG (CD40 ligand)
- SELE (selectin E)
- GGT1 (gamma-glutamyltransferase 1)
- CRP (C-reactive protein)
- GOT1 (glutamic-oxaloacetic transaminase 1)
- GOT2 (glutamic-oxaloacetic transaminase 2)
- VWF (von Willebrand factor)
